Gene list: PLAT/LH2 domain
Species: Homo sapiens
Database: Harmonizome dataset InterPro Predicted Protein Domain Annotations
Link: https://www.ebi.ac.uk/interpro/entry/IPR001024
Set type: protein domain
Association: protein-protein domain associations by sequence similarity to domain signatures
Measurement: association by computational motif search

Genes (21):
ALOX12 ALOX12B ALOX15 ALOX15B ALOX5 ALOXE3 DENND5A DENND5B LIPC LIPG LOXHD1 LPL PKD1 PKD1L1 PKD1L2 PKD1L3 PKDREJ PNLIP PNLIPRP1 PNLIPRP2 PNLIPRP3
